Gene list: PMC5216415-srep40177-s4.xls-Sheet3-HER2 Vs LuminalB S I Overlap With Pathway ERBB2
Species: Homo sapiens
Database: Enrichr library Rummagene kinases
Study: PMC5216415
Set type: gene sets mined from supplementary tables of open-access papers
Resource: https://rummagene.com/

Genes (16):
- PSD3 (pleckstrin and Sec7 domain containing 3)
- FAT1 (FAT atypical cadherin 1)
- SUSD3 (sushi domain containing 3)
- CLCA2 (chloride channel accessory 2)
- IL20 (interleukin 20)
- NECTIN1 (nectin cell adhesion molecule 1)
- ADCY1 (adenylate cyclase 1)
- KRT7 (keratin 7)
- LIMCH1 (LIM and calponin homology domains 1)
- MYO10 (myosin X)
- BCL2 (BCL2 apoptosis regulator)
- SYT1 (synaptotagmin 1)
- ATP13A5 (ATPase 13A5)
- PLPPR3 (phospholipid phosphatase related 3)
- DKK1 (dickkopf Wnt signaling pathway inhibitor 1)
- WNT3 (Wnt family member 3)
